Organism: Homo sapiens
Source: Harmonizome dataset GO Biological Process Annotations
Set type: biological process
Association: gene-biological process associations from curated gene annotations
Measurement: association by literature curation

Genes (1):
- KLF9 (KLF transcription factor 9)

Gene set: cellular response to cortisol stimulus
Any process that results in a change in state or activity of a cell (in terms of movement, secretion, enzyme production, gene expression, etc.) as a result of a cortisol stimulus. Cortisol is the major natural glucocorticoid synthesized in the zona fasciculata of the adrenal cortex; it affects the metabolism of glucose, protein, and fats and has appreciable mineralocorticoid activity. It also regulates the immune system and affects many other functions. (Gene Ontology, GO_0071387)
Link: http://amigo.geneontology.org/amigo/term/GO:0071387
